Disease: age related macular degeneration 14
Species: Xenopus tropicalis
Database: Alliance of Genome Resources disease annotations
Description: An age related macular degeneration associated with variation at or near the C2 and CFB genes on chromosome 6p21.
Identifier: DOID:0110026
Synonyms: ARMD14
Parent terms: is a age related macular degeneration
Evidence codes: IEA electronic annotation

Associated genes (2):
- cfb (complement factor B): implicated via orthology, IEA based on CFB (Hsa)
- c2 (complement C2): implicated via orthology, IEA based on C2 (Hsa)
